round snout
Mus musculus, Mouse Genome Informatics, Mammalian Phenotype annotations of single-gene genotypes

appearance of the anterior facial part of the face or muzzle containing the oral and nasal regions is more circular than usual

Identifier: MP:0030188
Synonyms: rounded snout
Parent terms: is a abnormal snout morphology

Genes whose perturbation gives this phenotype (5):
- Prkra (protein kinase, interferon inducible double stranded RNA dependent activator): Prkra<tm1Gcs>/Prkra<tm1Gcs> PMID:16571658
- Ids (iduronate 2-sulfatase): Ids<tm1Eto>/Ids<tm1Eto> PMID:22704483
- Csf1 (colony stimulating factor 1 (macrophage)): Csf1<op>/Csf1<op> PMID:16823860
- Irf6 (interferon regulatory factor 6): Irf6<Gt(OST398253)Lex>/Irf6<Gt(OST398253)Lex> PMID:17041601
- Bcl2 (B cell leukemia/lymphoma 2): Bcl2<tm1Dlo>/Bcl2<tm1Dlo> PMID:8170972; Bcl2<tm1Sjk>/Bcl2<tm1Sjk> PMID:8402909
